serotonin-gated monoatomic cation channel activity
Homo sapiens, Gene Ontology annotations

Enables the transmembrane transfer of a cation by a channel that opens when serotonin has been bound by the channel complex or one of its constituent parts.

Identifier: GO:0022850
Synonyms: serotonin-activated cation-selective channel activity; serotonin-gated monoatomic cation-selective channel activity
Parent terms: is a transmitter-gated monoatomic ion channel activity; is a ligand-gated monoatomic cation channel activity; is a serotonin receptor activity
Aspect: molecular function
Evidence codes: IBA biological aspect of ancestor; IDA direct assay; IEA electronic annotation; IGI genetic interaction

Genes annotated directly (5):
- HTR3A (5-hydroxytryptamine receptor 3A): enables, IDA (part of serotonin-gated cation-selective signaling pathway) PMID:10521471; IDA PMID:7565620; IDA PMID:9950429; IBA; 1 more
- HTR3B (5-hydroxytryptamine receptor 3B): enables, IDA PMID:7565620; IGI with HTR3A PMID:9950429; IBA; IEA
- HTR3C (5-hydroxytryptamine receptor 3C): enables, IDA PMID:17392525; IBA; IEA
- HTR3D (5-hydroxytryptamine receptor 3D): enables, IDA PMID:17392525; IBA; IEA
- HTR3E (5-hydroxytryptamine receptor 3E): enables, IDA PMID:17392525; IBA; IEA

Complexes and other annotated entities (5):
- 5-hydroxytryptamine-3A receptor complex: enables, IDA PMID:17392525
- 5-hydroxytryptamine-3A/B receptor complex: enables, IDA PMID:17392525
- 5-hydroxytryptamine-3A/C receptor complex: enables, IDA PMID:17392525
- 5-hydroxytryptamine-3A/D receptor complex: enables, IDA PMID:17392525
- 5-hydroxytryptamine-3A/E receptor complex: enables, IDA PMID:17392525
